GO term: bundle sheath cell fate specification
Species: Arabidopsis thaliana
Database: Gene Ontology annotations
Description: The process in which a cell becomes capable of differentiating autonomously into a bundle sheath cell in an environment that is neutral with respect to the developmental pathway; upon specification, the cell fate can be reversed.
Identifier: GO:0090610
Parent terms: is a cell fate specification
Aspect: biological process
Evidence codes: IBA biological aspect of ancestor; IMP mutant phenotype

Genes annotated directly (2):
- AT5G41920 (GRAS family transcription factor): acts upstream of or within, IMP PMID:24517883 | involved in, IBA
- SCR (GRAS family transcription factor): acts upstream of or within, IMP PMID:24517883 | involved in, IBA
